Organism: Homo sapiens
Source: DIANA-TarBase v9 (part 3 of 3)

Targets supported by Luciferase Reporter Assay, Microarrays (2):
HOXA1, SDHD

Targets supported by Luciferase Reporter Assay, Microarrays, RNA-Seq, qCLASH (1):
SH3BGRL

Targets supported by Luciferase Reporter Assay, PAR-CLIP (3):
HOXA9, LDHB, MCM3

Targets supported by Luciferase Reporter Assay, Western Blot, qPCR (1):
- KCMF1 (potassium channel modulatory factor 1)

Targets supported by Microarrays (960):
CPAP, SCRN3, UEVLD, KRCC1, TEFM, BST2, CDX2, EIF4E3, CHFR, SMYD2, C8orf33, FBXL4, DDX43, APOBEC1, RIOK2, G0S2, INTU, COL9A3, KIF18A, IL17D, SUCNR1, CD83, U2SURP, IGFL2, PLA2G2A,
ARL6, DMTF1, JAG2, STEAP1, SLC7A7, MELTF, MTIF2, CPVL, SULT2A1, ETAA1, MECP2, PCSK5, C9orf152, STAT4, CASP4, PTGR2, MRPL36, CFAP20DC, ACADL, CCNE2, VAMP8, UACA, SSB, CABLES2, CEP63,
BAAT, BET1, MUC20, PKP2, GULP1, KIF5B, KMT5B, CCDC15, TSPAN1, SEMA4G, SULT1A2, FABP5, HSD17B2, LRRC66, EVPL, DEPDC1, ZNF559, IFIT3, NEK7, SNTB1, PGCKA1, NHLRC2, RBM41, ODAM, ZNF267,
IK, B3GNT5, GLYCTK, GSTK1, SPNS1, SLC25A43, CXADR, ZNF684, CST1, SNX14, RAB23, CSF2RA, DEK, SLC19A2, BCL2L14, ZNF700, ACSL5, CCDC198, NEK2, B3GALNT1, SLPI, TMEM123, PLSCR4, SLC16A4, IFT88,
LACC1, ASAH1, FUT2, SULT1B1, TWSG1, STYK1, SLC2A2, TMC5, STON1, PTHLH, RHBDL2, CCDC77, ACADSB, GPX5, PIGA, SLFN12, GOLGA8N, CSGALNACT2, CXXC5, FUT4, R3HDM2, ZNF184, PARP12, SLMAP, RB1,
KLHL8, SYDE2, SAMD9L, GPR87, IPO4, CETN3, GSTZ1, ZNF23, RRAS, H1-0, POT1, ZNF430, STK33, PTPRR, CTSS, MX2, RBM18, KIF11, CXCL10, DYRK4, N4BP2L2, CCDC50, CHIC1, RGS2, TMEM237,
PSG2, TFF3, ATOSA, ZNF273, PRR15, EPS8L2, TBC1D15, VILL, ECHDC1, C7orf57, HEPH, DAB2, RNF114, KCNMB3, COG3, TAF1D, PDIK1L, PRSS35, IL18R1, RABGGTB, SYK, INSIG2, ZBTB45, FGG, TOX2,
ZNF404, TP53I3, UTS2, ASL, ETHE1, NIPSNAP3A, ZBTB44, IFIT5, CLRN3, ZFAND1, TMCO4, KIF14, TATDN1, SSBP3, DYNC1I2, EHBP1, BCKDK, MOGAT2, G2E3, PGM3, TMEM167B, ARL5B, NEDD1, MNS1, ASAP2,
ACADS, CD8A, DNMT3B, LANCL1, PTPN22, LYPLAL1, MSX2, TMEM38A, NIPAL4, INTS13, NUDCD1, CKAP2L, MCTP1, LRRC34, KRABD4, ZBTB26, HNRNPH3, EPS8L3, HMGCR, TPRG1, CSTB, ALPP, SIGLEC15, L3MBTL3, SPPL2A,
VPS25, YTHDC2, TMEM52B, RALGPS2, DHRS1, PTCD3, ABRAXAS1, ARMCX3, ADIRF, ARHGAP11A, ZNF480, CYSTM1, LHPP, BBS7, RASA2, VPS4B, NAPRT, HDDC3, IL1A, SRD5A3, ST6GALNAC2, SNU13, ID2, HAVCR1, TLR3,
SLC25A39, SHOC2, VSNL1, ZC3H14, COL17A1, TFDP2, RWDD1, FERRY3, GPS2, ANP32E, TBC1D22A, STMN1, MANEA, PRSS8, DYNLT5, SRP54, IL7, KPNA3, GIPC2, SMARCA1, PLAAT4, MST1R, ARRB2, TM4SF4, NUP107,
GRAMD1C, CDC37L1, ACER3, EMC9, TMEM168, CMPK2, ESF1, TJP3, UGT2A3, APOA2, MGLL, VBP1, C2orf69, ENAH, KPNA5, CCDC87, EMCN, POLR3GL, TAF1A, ZNF283, NUP35, CYB5R2, SPDL1, PCLAF, NPR2,
ARSL, OLFML3, MILR1, BCAS1, ARL13B, SMARCAD1, MFN1, NMT1, NDE1, SEPSECS, IRAK1BP1, CTSE, ZNF223, SLC25A21, SH2D2A, GABPB2, THUMPD1, SLC67A1, C6orf141, SLC39A11, CDK1, IGF1, ZNF354A, SCAMP4, CSK,
CGN, PPP1R1C, GIN1, PCNP, ANXA13, ING4, PPP1R13L, TSEN15, OSR2, LMO4, SEPTIN10, CALCRL, BLOC1S1, PARP8, VRK2, HPGD, TXLNG, STX19, PIBF1, KMO, AHSA2P, HNRNPA1, ZNF25, CYP11B2, PAXBP1,
ST6GALNAC1, FIGNL1, RND3, ZBED10P, ACBD5, ACADM, ATP7B, ELMO3, TMCC3, CYP2C18, CAPN5, LAMP3, RSKR, ZNF260, ACSF2, PPP2CA, TUBA1A, GNPDA2, CCNH, YAE1, OLR1, KRT20, PAGE4, MMRN1, HLA-DMA,
C2orf72, PTGS2, CPPED1, PEBP1, ERLN, LPAR5, TANK, BTN3A2, BTBD16, TMEM129, GMCL1, CIDEC, MGST1, CYP3A5, SULT1C2, DMRT1, GBP2, H1-2, CHTF18, PCDHB14, NHERF4, DNAJC15, TM4SF5, PBLD, ALOX12-AS1,
EIF5B, EHHADH, TMEM254, PEMT, IGFBP2, XPOT, MPHOSPH10, S100A4, CEP192, CYB5R3, MYBL2, BBS10, BRCC3, THOC1, ELOVL6, PRRG2, SNX2, ZEB1, ODF2L, SMIM5, DNAAF4, POLD4, EPSTI1, PSG6, MICAL1,
DBT, HYAL1, KLHL15, STAT6, H2BC4, ERCC5, FAM3B, SLC25A45, POLR1F, TMEM141, NPHP3, BCHE, NXT2, CCNJ, ACOT13, GRB14, IL1R2, NIT2, PNRC2, PIWIL1, SAP18, RIPPLY3, PLLP, TSTD1, POLQ,
YIPF6, IFI27, ZNF354C, GCA, CYP4X1, CAPN7, SENP7, CYP4F12, AGTPBP1, PSG1, TRIM14, CFD, MXD1, SAMD5, PRSS23, AIDA, ESM1, IL15, MYO6, TSFM, ANKRD36B, DRC8, ACE2, ZNF613, NUPR1,
IFIH1, MIB1, TRIOBP, SACM1L, ZNF678, NSRP1, PAWR, SASS6, FAM76A, OPN3, SNX10, PRIMPOL, GPR160, ANAPC4, NOSTRIN, PITX1, ADH6, CYP4F3, WDR35, ATF7IP2, POC5, ASNSD1, RFC1, ANXA9, MSMB,
ZNF630, MYO1A, ABCA6, COXFA4L3, IFT70A, RBM8A, ZNF112, DNAJC19, LDAH, IGFBP7, PTRHD1, ATP10B, DENND4A, AKR1A1, ZNF526, TGM1, SPINK7, ATP8B3, MSLN, ATG14, CCM2, MUC1, GDPD3, ST6GALNAC3, CENPE,
SMU1, SKIC3, NUF2, INAVA, RMI1, DPY19L4, WLS, ZNF84, SLC5A3, BICD1, HAS2, DNAJC10, GNPTG, ADH1C, PLEKHH1, TXNL4A, LSM5, ZNF322, TRIM23, IL18, SMARCA5, UBE2G2, KIF2A, CCNDBP1, GPR161,
C1RL, TOMM5, HMMR, IDNK, FPGT, CEBPA, KLHL5, XPO4, NUCB2, TCF4, NAA50, ZNF280C, VPS36, HOXC9, ALS2, TMEM80, BTN3A1, PLA2G4A, SPAG16, UBA5, PHYKPL, RNF115, SFTA2, TTC4, P4HTM,
JPT1, CADM1, MRPL1, PKD2, PLOD2, GALNT7, CEP70, LY6E, EPHX2, CEACAM1, LRCH2, LANCL2, MFSD8, ACCS, XPA, RSAD2, TMEM267, BTF3L4, CDKN1C, VGLL1, RBM39, PAQR6, SGCE, NAE1, GLRX,
MTM1, NR1I2, FBXL14, ORC3, MALT1, SRBD1, ID1, MMP28, KIAA0040, R3HCC1L, DLD, CLDN2, ZNF17, DCLRE1A, CYP4F11, ZC3H12D, HMGN5, SAMD13, MAP3K21, CMPK1, SREK1IP1, RBP2, TUT7, SMDT1, RNF170,
GSTM1, ANKS4B, CEP57, CORO2A, FAS, BCO1, NAMPT, ZNF610, VAMP1, MATN3, WBP4, TUBAL3, IMPACT, CTSH, AADAC, ROCK2, TRIM13, PNPT1, MTERF1, NUFIP1, TMC4, MAN1A1, GFUS, PSG4, ZNF441,
PPM1F, PROCR, FBXO8, SEPTIN11, CEBPZ, HAUS5, SMC6, PDZK1, REG1A, POLE2, CNTRL, GOLT1A, DNAJB4, RABL3, CEP128, NEMF, ARL15, MYH4, CST2, TCEAL9, CRYZ, TM7SF3, ANG, CXCL3, CLCN3,
TM4SF18, METTL18, PNPLA8, CLIC3, PGM1, ZNF512, GNL2, ZFP3, PYCARD, SMIM19, DDR2, SNX4, FANCI, MACROD1, SPTLC3, SERINC1, LY6G6C, CD109, CDCA7, IFT70B, ZNF658, ALDH3B1, FYTTD1, ITPR2, HLTF,
OMA1, TIPARP, SLC22A15, PLGRKT, EFCAB7, ZNF302, NOL11, ZNF708, MIPOL1, BORCS7, ALDH16A1, HNRNPR, PLEKHA6, APOD, SYNC, EOGT, STON2, TLDC2, CYP2C19, BLM, ZNF804A, ALDH3A1, CFI, ARLN, RGN,
MACC1, PRPF40A, DYNLT3, DCAF17, ADH1A, PTK6, SCFD2, FGD6, IFIT1, TSPAN31, RAD17, DHRS3, CNOT6L, TRMT11, LURAP1L, HBS1L, COX17, EGLN3, UBE2Q2, LRRC31, LIPH, HIBCH, GPATCH2, ZNF117, ERI1,
ZNF675, CCL5, NLRP7, LCMT1, IFNL1, GMEB2, RIMKLB, INSIG1, SHKBP1, IFI44, DNAJC22, TRAPPC6B, TMEM139, SLC2A10, LYAR, ARL6IP5, NAA40, CDK2AP2, PCBD1, NCK1, KCNJ5-AS1, NR1H3, FAM13B, SFMBT1, PALM3,
RWDD4, ATG4C, AKR1B10, SLC26A2, IFI6, KIF15, LCORL, LYZ, OTUD3, TMPRSS4, COASY, LAMP2, RHOD, SLC35A5, CCDC190, SGK2, VPS54, EXO1, NMD3, SCEL, TPP1, DHRS11, AGGF1, MBD6, IFITM3,
FGF2, CUL4B, H2AC6, NAA16, ZBTB46, PSG11, ACP3, KCNK5, BBOX1, CENPC, IFT74, AOC1, ATAD1, NEXN, HNRNPA0, AIF1, NFXL1, SMPX, SULT2B1, MVB12A, GJB1, ZNF823, AXDND1, DCPH1, CCPG1,
LRRC19, C5, FGFBP1, TTK, ETS2, CDH17, FGF18, GNE, LRRCC1, ABITRAM, UAP1, TLX1, ACKR4, SP5, ZBTB2, NECTIN3, IMPDH1, AKR1C3, RBM7, FKBP1B, EIF2A, GALC, ULK3, UBE2W, PHYH,
AQP11, NME4, S100P, SWT1, SLC46A3, FAM110B, MIR1915HG, ZNF655, AP3M1, COPS7B, RRP15, MSL3, F5, C2orf68, TMT1B, RIPK2, TMEM47, ZNF670, CDK18, RWDD3, VSIG10, DHFR, CALML4, ZDHHC2, SEMA5A,
NPL, NT5DC4, COMMD1, JADE3, CFAP54, MPV17, ALDH1A1, NYNRIN, OAS1, C5orf34, ARID4A, SLC16A5, RFXAP, FKBP14, NR3C2, PLEKHG4, C1GALT1, PGAP4, TSPAN12, COX20, RBBP8, SMIM15, TFEC, C2CD5, DDIAS,
ZNF195, RPGR, MIGA1, MERTK, CXCL2, GPX2, MOB1B, BCCIP, TEX15, UPK3B, SPINK1, TMCO6, HNRNPA3, ZNF600, RAB27A, MGAT3, PGGT1B, NSMAF, CDK4, MYSM1, ZNF26, DOCK5, CEACAM6, ZNF780A, GAD1,
RAB11B, SNAPC3, SELENOP, TEX19, KIF26B, SPINK5, ARFIP1, AGPAT5, CYCS, BBS2, ZNF12, EPS15, HSPA13, RESF1, ARRDC4, CLDN12, SDF2, DPY19L3, PKDCC, USP13, CLK1, USH1C, ENPP4, CXCL11, DDHD2,
BCL2L15, APRT, NOC3L, PIGK, XRN1, TNNC1, FOXD2, IFIT2, RNASEH2B, FKTN

Targets supported by Microarrays, PAR-CLIP (148):
RAB11A, ABHD13, RNF13, ISG20, DSC2, UBE2Q1, LGR5, ZNF33A, RBCK1, RO60, PLPP3, BNIP2, KMT2E, RAD18, ATP13A3, ANKMY2, SULT1A1, ANP32A, CIAO1, EIF3H, NLRX1, MARK4, STAG2, TET1, SMC4,
CRYBG3, CLIP2, UBXN6, TBPL1, GPALPP1, FLVCR1, GASK1B, RNMT, FREM2, RPS15A, METTL4, PAICS, COTL1, POU2AF1, SH3KBP1, ZNF629, ZWILCH, KCNJ2, DDX23, HP1BP3, OASL, POLR3F, ERCC6L, FIGN, DHX58,
HAT1, VPS33A, ALKBH8, METTL2B, ABHD14B, BCAP29, DIS3, CAB39, ZMYM4, SMC2, TRIM59, RECQL, RAB21, ZRANB2, TBX5, NUAK1, AIMP1, ZXDB, LAMB3, DNA2, PTAR1, VOPP1, CLDN23, IFI16, MLLT1,
RAD1, PRR15L, SYTL1, KLF10, ZFP36, SGPL1, ATG5, ORC4, DESI2, PLA2R1, ASCC3, LGALS3BP, HPS3, EPN3, NCAPG, TBC1D23, ZNF615, MEF2D, FYRD1, NQO1, NFATC2IP, DCTN6, UFM1, FBXO31, AK2,
TLR4, GXYLT1, PLS1, ZNF827, CXCL1, NECTIN2, SLC38A7, ZBTB21, HNRNPLL, ZNF300, USP6NL, OSBPL9, TRAF4, SLF1, NOS3, UBE2L3, TM9SF3, ZNF227, ZC3H15, C18orf54, EIF5, TPGS2, SAMD9, MAP3K7, PAN3,
WRN, AVPI1, ZNF573, HOXC6, INHBA, MAN2B1, EXTL2, PRKACB, KCNQ2, TBC1D16, BCLAF1, NMT2, WDFY1, ZNF268, PHLDA2, ZNF680, LGALS1, S100A11, PRPF38A, ARGLU1, TMOD3, DHRS2, MAK16

Targets supported by Microarrays, PAR-CLIP, RNA-Seq (18):
- RNF6 (ring finger protein 6)
- EPHA2 (EPH receptor A2)
- PTTG1IP (PTTG1 interacting protein)
- VASP (vasodilator stimulated phosphoprotein)
- CDR2L (cerebellar degeneration related protein 2 like)
- ID3 (inhibitor of DNA binding 3)
- AMMECR1 (AMMECR nuclear protein 1)
- DIMT1 (DIM1 rRNA methyltransferase and ribosome maturation factor)
- TPRG1L (tumor protein p63 regulated 1 like)
- SLC6A6 (solute carrier family 6 member 6)
- TMEM64 (transmembrane protein 64)
- TRAPPC1 (trafficking protein particle complex subunit 1)
- TERF2IP (TERF2 interacting protein)
- CUX1 (cut like homeobox 1)
- SLC49A4 (solute carrier family 49 member 4)
- KLF13 (KLF transcription factor 13)
- UGT8 (UDP glycosyltransferase 8)
- NRBP1 (nuclear receptor binding protein 1)

Targets supported by Microarrays, PAR-CLIP, RNA-Seq, qCLASH (1):
- PRKX (protein kinase cAMP-dependent X-linked catalytic subunit)

Targets supported by Microarrays, PAR-CLIP, qCLASH (4):
ANKRD13C OAZ1 SDF2L1 ZNF385A

Targets supported by Microarrays, RNA-Seq (14):
KLHDC3, AGPAT2, METTL13, GAS2L1, RAB8B, SLC7A6, SLC35G1, FAM3C, SFN, REEP3, SEC14L1, ASAH2B, ROBO1, MOSPD1

Targets supported by Microarrays, RNA-Seq, qCLASH (3):
CNOT9 CYP2S1 NUDT21

Targets supported by Microarrays, qCLASH (6):
NDUFA11 CERS6 KLHL2 SH3RF2 LMAN1 RPL31

Targets supported by PAR-CLIP (1235):
AAAS, AAR2, ABCA7, ABCC10, ABHD12, ACAD8, ACBD7, ACOT4, ACOT7, ACP2, ACTB, ACTG1, ADAM15, ADAMTS13, ADAMTS20, ADAMTSL5, ADAT3, ADCK2, ADGRD1, ADGRE5, ADGRG4, AFF1, AGRN, AHNAK, AIRIM,
AJM1, AJUBA, AKAP17A, AKAP8, AKR1C1, AKT1S1, AKT3, ALAS2, ALDH1B1, ALKBH3, ALKBH4, ALKBH5, AMBRA1, AMDHD2, ANGEL1, ANK1, ANKRD10, ANKRD54, ANKS6, ANO1, ANO6, AP1M1, AP3B2, AP3S2, AP5B1,
APBB1, APH1A, APOBEC3C, ARC, ARF5, ARFIP2, ARHGAP23, ARHGAP29, ARHGAP30, ARHGEF1, ARHGEF11, ARHGEF16, ARMC10, ARMC9, ARPC5, ARX, ASB1, ASB11, ATAD3A, ATG12, ATG3, ATP13A2, ATP1A1, ATP1A3, ATP1B3,
ATP5MC2, ATP6V1B2, ATXN2L, ATXN7L1, AXL, B4GALT3, BAG5, BAHCC1, BBC3, BCL10, BCL11B, BCL2L1, BCL2L12, BCL2L13, BID, BLOC1S6, BLZF1, BMP7, BNC2, BOLA2B, BOP1, BRD1, BRD8, BRF2, BRI3,
BRIX1, BSDC1, BSG, BTBD1, BTLA, BTN3A3, C11orf58, C12orf76, C15orf40, C1orf159, C1orf174, C1QL3, C1QL4, C3orf18, C4orf50, C5orf47, C6orf132, CACNB3, CACTIN, CALCOCO1, CALM2, CAMSAP1, CAMSAP3, CAMTA2, CAPN15,
CARD10, CASKIN1, CASKIN2, CASP2, CASP8, CAST, CBX2, CBX4, CCAR2, CCDC124, CCDC174, CCDC32, CCDC71L, CCDC86, CCDC9B, CCN1, CCND3, CCR7, CCT2, CCT3, CD151, CD200R1, CD4, CD63, CD80,
CD99, CDADC1, CDAN1, CDC20, CDC37, CDC42BPG, CDCA5, CDK2, CDK5RAP2, CDK9, CDKN1A, CDT1, CDYL, CELF5, CELSR1, CENPT, CEP72, CEP83, CEP85, CEP97, CFAP184, CFLAR, CHAC2, CHAF1A, CHAMP1,
CHCHD10, CHD3, CHD4, CHERP, CHMP3, CHRNB1, CIB3, CILK1, CKB, CLDN4, CLDND1, CLK3, CLMN, CLTA, CMSS1, CNN2, CNOT4, COA7, COG1, COL18A1, COL4A5, COMMD10, COMMD9, COQ3, CORO1C,
CORO7, COX11, COX19, CPNE9, CPOX, CRACD, CREBZF, CRK, CRLF1, CRY2, CRYZL1, CSH1, CSNK1D, CSNK1G2, CSNK2A1, CSRNP1, CT47C1, CTBP2, CTC1, CTSL, CTU1, CXCR4, CYB561D1, CYBB, CZIB,
DAP3, DCAF7, DCAF8, DCAKD, DCK, DCPS, DDIT3, DDX11, DDX39A, DDX39B, DDX54, DENND1A, DGKD, DGKG, DGKQ, DHX32, DHX35, DKC1, DMAC2, DMRTA2, DMTN, DNAAF5, DNAH17, DNAJB2, DNAJC21,
DNAJC27, DNAJC4, DNASE1, DNTTIP1, DOLK, DOT1L, DPH1, DPH5, DRAP1, DRD4, DSG2, DUSP10, DUSP23, E2F1, E2F6, E4F1, EAF1, EBF2, EBNA1BP2, EDC3, EDNRB, EEF1D, EEF1G, EFCAB14, EFL1,
EGLN1, EHBP1L1, EIF2B3, EIF2B5, EIF3E, EIF4A1, EIF4B, EIF4E2, ELMO2, ELOVL1, ELOVL5, ELP5, EMC10, EMID1, EMILIN2, EML4, ENO3, ENSG00000111780, ENSG00000267748, EPB41L4B, ERCC3, ERFE, ERI3, ERRFI1, ESCO2,
ESPN, ESRP1, ETNK2, ETV3, EXOC7, EXOSC10, EXOSC2, EXOSC4, EXPH5, F11R, F2RL1, FABP3, FAM120C, FAM171A2, FAM20C, FAM76B, FANCA, FAR2, FARSA, FAU, FBL, FBLN1, FBRSL1, FBXL12, FBXL16,
FBXL19, FBXL22, FBXO32, FBXO40, FBXO7, FCHO1, FERMT1, FHIP1B, FHIP2A, FIZ1, FKBP10, FLAD1, FLOT1, FLYWCH1, FOXC1, FOXC2, FOXD1, FOXE3, FOXF1, FOXJ2, FOXP2, FPGS, FSD1L, FTL, FTSJ3,
FXR2, FXYD5, FYCO1, FZD8, G6PC3, GAA, GABRD, GADD45A, GALNT14, GBA1, GDAP1L1, GDI2, GDPD5, GFOD1, GGA2, GINS1, GINS2, GINS4, GIT1, GJB3, GLB1, GLE1, GLMP, GLRX3, GNA11,
GNG2, GNL3L, GNPDA1, GOSR2, GOT2, GPI, GPR153, GPR17, GPR179, GPR35, GPRIN1, GRB10, GREB1L, GRIN2C, GRIN2D, GRINA, GRIPAP1, GRM8, GSE1, GTF2B, GTF3C2, GTF3C4, GTPBP3, GTPBP6, GUK1,
H1-4, H2BC13, H2BC21, H2BC5, H2BC9, H3C12, HARS1, HDAC1, HDDC2, HDGF, HDGFL2, HEBP2, HELB, HELZ2, HEYL, HGS, HILPDA, HIP1R, HJURP, HM13, HMCES, HMGA2, HMGXB3, HNRNPL, HNRNPU,
HOXA3, HOXA5, HOXB3, HOXB6, HPS6, HR, HS1BP3, HS2ST1, HS3ST3B1, HS6ST1, HSBP1, HSD17B1, HSP90AB1, HSPB7, HSPD1, HTR6, IBA57, IER2, IER5L, IFNAR2, IFNGR1, IFT22, IGFBP6, IKBKB, IL10RB,
IL23R, IL4R, IL6, IMP4, IMPDH2, INKA2, INPPL1, INTS11, INVS, IRF1, IRF4, IRF7, IRGQ, IRX4, ITGA3, ITGB1, ITPA, ITPKC, ITPRID2, ITSN2, JCAD, JMJD8, JPT2, JUND, KAT2B,
KATNAL1, KATNB1, KCNG1, KCNIP3, KCNK1, KDM4A, KHDC4, KHDRBS1, KIF22, KIFC3, KLF11, KLF16, KLF2, KLF5, KLHDC7A, KLHL21, KLHL42, KLHL7, KLK2, KMT5A, KPNA2, KREMEN1, KRI1, KRT7, KRT81,
KRTAP19-1, KRTCAP3, KYAT1, LAD1, LAMA3, LAPTM5, LARGE2, LAS1L, LATS2, LBHD1, LCN6, LCT, LDB1, LDLRAP1, LETM1, LHFPL2, LHX3, LIF, LIG1, LIMK1, LIMK2, LIN52, LIN7B, LLGL1, LLGL2,
LMBR1L, LMNB2, LOC128125822, LONP1, LOXL3, LRFN4, LRP10, LRP3, LRRC10B, LRRC41, LRRC4B, LRRN1, LSG1, LSR, LTBP4, LTV1, M6PR, MAFG, MAGEC1, MAGOH, MAIP1, MANBAL, MAP3K20, MAP3K4, MAPKAP1,
MAPKAPK3, MAPKBP1, MAPRE1, MARCHF2, MARCHF8, MARCHF9, MARCKS, MARCKSL1, MAST3, MBD3, MBD4, MC1R, MCL1, MCM10, MCM7, MCMBP, MCUR1, MDFIC, MEAK7, MED10, MED15, MED26, MEGF8, MEIS3, METTL26,
METTL2A, METTL5, MGAT4B, MIA3, MICAL2, MICB, MID1, MIDN, MIER2, MIF4GD, MIMS1, MINDY4, MIS18BP1, MKNK2, MLX, MMADHC, MMP15, MMS22L, MN1, MOB1A, MOCS1, MOGS, MON1A, MORC2, MORF4L1,
MPZL1, MRFAP1, MRPL10, MRPL19, MRPL20, MRPL24, MRPL4, MRPL47, MRPS26, MRPS28, MRPS34, MRPS5, MRPS7, MS4A1, MSC, MSX1, MT2A, MTAP, MTF1, MTG2, MTHFD1L, MTHFD2, MTPAP, MUC3A, MUL1,
MUS81, MXD4, MYO7A, MZF1, NAA20, NAA25, NAA80, NAB2, NACA2, NAPB, NAXE, NCKAP5L, NCOA5, NDOR1, NDUFA13, NDUFA7, NDUFAF6, NDUFB2, NDUFB9, NDUFV2, NDUFV3, NECAB3, NECTIN1, NEDD8, NELFB,
NELFCD, NFE2L1, NFE2L2, NFIB, NFKBIA, NGRN, NHP2, NHS, NIP7, NIPSNAP2, NKIRAS2, NLGN2, NLGN3, NLRP9, NME6, NOM1, NOP14, NOSIP, NPDC1, NPM3, NPNT, NPRL2, NPTN, NPW, NR2F2,
NRP1, NSDHL, NSFL1C, NSUN5, NT5DC3, NTN1, NTPCR, NTSR1, NUCLEOLIN, NUDC, NUDCD3, NUDT3, NUDT4, NUFIP2, NUP153, NUP155, NUP43, NUTF2, OAS3, ONECUT3, ORC1, ORC6, OSBP2, OTULIN, OXSM,
P3H1, PA2G4, PABPC4, PABPN1, PAF1, PAFAH1B2, PAK4, PAMR1, PANX2, PANX3, PAQR7, PARD6B, PARP10, PARP9, PATJ, PATL1, PBX1, PBXIP1, PCBP4, PCDH1, PCDH9, PCGF3, PCMTD2, PCNX3, PDE1A,
PDP1, PEAR1, PELI2, PES1, PEX6, PFDN2, PGBD1, PHB1, PHKA2, PHLDA1, PHLDB2, PI4K2A, PIDD1, PIGM, PIM1, PIP4P2, PITX2, PJA1, PKIG, PKM, PKMYT1, PKN2, PKN3, PKNOX1, PKP3,
PLCD3, PLCXD2, PLEKHG3, PLIN2, PLIN4, PLK1, PLPP5, PLSCR3, PNPLA2, POC1B-GALNT4, PODXL, PODXL2, POGK, POLD1, POLE4, POLR1G, POLR2A, POLR2D, POLR2E, POLR2J3, POLR3G, POM121, POR, PPAN-P2RY11, PPIB,
PPIF, PPIL2, PPIL6, PPP1CA, PPP1R15A, PPP1R16A, PPP1R18, PPP1R3D, PPP1R3G, PPP1R7, PPP1R9B, PPP2R1A, PPP2R5B, PPRC1, PRC1, PRDM11, PRDM15, PRDX4, PRKAB2, PRKAR1B, PRKCH, PRKRIP1, PRPF3, PRPF6, PRPS1,
PRR33, PRSS58, PRXL2A, PSMA5, PSMB6, PSMC3IP, PSMD6, PSMD7, PSMF1, PSPC1, PTER, PTPN12, PTPN2, PTPN6, PTPRS, PUSL1, PWWP2B, PXN, PYCR2, QRFPR, QTRT2, R3HCC1, RAB11FIP5, RAB29, RAB35,
RAB8A, RABGAP1L, RAD51D, RALBP1, RALY, RANBP1, RANBP3, RANGAP1, RARS2, RASIP1, RASSF3, RASSF5, RBM22, RBM38, RBX1, RECQL4, REEP4, RER1, RERE, RFC5, RFX1, RGMA, RGP1, RHBDD3, RHBDF1,
RHBDF2, RHOF, RIC1, RIN3, RIPK1, RNF10, RNF111, RNF121, RNF125, RNF135, RNF145, RNF185, RNF187, RNF207, RNF229, RNF26, RNF39, RNF4, RNF40, ROR2, RPL18, RPL22, RPL3, RPL30, RPL38,
RPL6, RPS11, RPS18, RPS19, RPS23, RPS29, RPS4X, RRP9, RSBN1L, RTL5, RTN4, RTN4RL2, RTRAF, RUNX1, RXYLT1, RYK, RYR3, S100PBP, SAC3D1, SACK1A, SACK1F, SACK1G, SAE1, SAMTOR, SARAF,
SART1, SBF1, SBK1, SBNO2, SCARB1, SCD, SCRIB, SCRT1, SDC1, SEC11A, SEC14L2, SEC22C, SECTM1, SEL1L3, SELPLG, SEMA3A, SEPTIN2, SEPTIN9, SERBP1, SERPINB9, SERTAD2, SETD7, SETDB1, SEZ6L2, SF3A1,
SF3B6, SFPQ, SFTPB, SFXN2, SGK3, SGMS2, SGO1, SGPP2, SGTA, SH2D4A, SH3BP2, SH3PXD2B, SIPA1, SKA3, SKI, SLC16A1, SLC16A3, SLC1A5, SLC24A4, SLC25A28, SLC29A2, SLC2A1, SLC31A1, SLC35E4, SLC35F6,
SLC37A4, SLC39A1, SLC39A14, SLC39A3, SLC39A7, SLC41A1, SLC41A2, SLC43A1, SLC43A2, SLC44A3, SLC46A1, SLC4A2, SLC4A3, SLC52A3, SLC67A2, SLC7A5, SLIT1, SLX4, SMARCD1, SMARCD2, SMCHD1, SMCR8, SMTN, SMTNL2, SNIP1,
SNPH, SNRK, SNRNP48, SNRPD2, SNRPD3, SNX11, SNX19, SNX8, SOCS3, SOD2, SORBS3, SP140L, SPATA13, SPATS2L, SPEG, SPIDR, SPINDOC, SPINT1, SPINT2, SPPL2B, SPRY1, SRC, SRCIN1, SREBF2, SRRM3,
SRSF2, SRSF8, SSH1, SSR1, SSR4, SSRP1, ST14, ST3GAL1, ST6GAL1, STARD9, STAU1, STAU2, STX12, STX6, SUN2, SURF6, SUSD6, SUV39H1, SYNGR2, SYNJ2BP, SYT1, SYT17, SYVN1, TACC3, TACR1,
TADA2B, TAF1C, TAF5L, TAF7, TAF8, TAFAZZIN, TALDO1, TAOK2, TATDN2, TAX1BP3, TBC1D22B, TBCD, TBL2, TBX2, TBX6, TCERG1, TCF7L1, TCTN2, TECR, TEDC2, TENT4A, TENT5A, TENT5B, TERF2, TEX261,
TFAM, TFAP2A, TFE3, TGFBR3, TGIF2, TGS1, THEM4, TICAM1, TIMM17A, TKT, TLE2, TLR10, TM2D1, TM9SF2, TMBIM1, TMED2, TMED7, TMED7-TICAM2, TMEM127, TMEM158, TMEM185B, TMEM192, TMEM218, TMEM250, TMEM255B,
TMEM39A, TMEM43, TMEM68, TMPO, TMSB10, TMUB2, TNFRSF10B, TNIP3, TNK2, TNPO2, TNRC18, TNRC6A, TOB2, TOMM6, TOMM7, TOP3B, TOR1AIP2, TP53I11, TP53INP2, TPD52L2, TRABD, TRAF6, TRAF7, TRAK1, TRIB3,
TRIL, TRIM25, TRIM26, TRIM39-RPP21, TRIP10, TRIP13, TRMT5, TRNP1, TSC22D3, TSEN54, TSNARE1, TSPAN3, TTC33, TTC39A, TTI1, TUBA1C, TUBB6, TULP3, TUSC2, TUT1, TXNRD1, TYK2, TYW1B, UBALD2, UBB,
UBE2C, UBE2S, UBL5, UBP1, UBTF, UCP2, UHMK1, UNC13D, UNC93B1, UPF3B, UPRT, UQCR11, URGCP, UROD, USF3, USP2, USP22, USP28, USP5, UTP25, UTP3, VAC14, VAPA, VEGFA, VGLL4,
VIPAS39, VPS28, VPS29, VPS41, VTI1A, WBP1L, WDCP, WDR1, WDR33, WDR81, WDR82, WNK4, WNT9A, WRNIP1, XKR8, XRCC4, XRCC6, YBX3, YLPM1, YPEL5, YRDC, YTHDC1, YWHAE, ZBED5, ZBTB1,
ZBTB18, ZBTB38, ZBTB48, ZBTB7B, ZC3H7A, ZC3HAV1, ZDHHC1, ZDHHC12, ZDHHC7, ZFC3H1, ZFP62, ZFTRAF1, ZIC2, ZNF134, ZNF212, ZNF217, ZNF263, ZNF282, ZNF286A, ZNF316, ZNF320, ZNF324, ZNF33B, ZNF341, ZNF41,
ZNF410, ZNF419, ZNF429, ZNF469, ZNF473, ZNF48, ZNF502, ZNF503, ZNF513, ZNF544, ZNF546, ZNF549, ZNF554, ZNF580, ZNF616, ZNF622, ZNF628, ZNF653, ZNF689, ZNF706, ZNF710, ZNF713, ZNF723, ZNF740, ZNF778,
ZNF784, ZNF8, ZNF800, ZNF85, ZNF850, ZPR1, ZRSR2, ZSCAN25, ZSWIM8, ZW10

Targets supported by PAR-CLIP, RNA-Seq (16):
GAL CAV2 ICMT FHIP1A ADGRG1 KIF26A PPP1R12C PHF19 PLXNB2 RNF38 GDF15 SLC22A5 SRGAP2C ANKRD13B NRAS KLHL29

Targets supported by PAR-CLIP, RNA-Seq, qCLASH (3):
PPME1 RPS27 ZFP36L1

Targets supported by PAR-CLIP, qCLASH (16):
- ADO (2-aminoethanethiol dioxygenase)
- ANKRD33B (ankyrin repeat domain 33B)
- DLX1 (distal-less homeobox 1)
- EREG (epiregulin)
- GID4 (GID complex subunit 4 homolog)
- H4C4 (H4 clustered histone 4)
- HADHA (hydroxyacyl-CoA dehydrogenase trifunctional multienzyme complex subunit alpha)
- IER3 (immediate early response 3)
- MORC4 (MORC family CW-type zinc finger 4)
- MTMR4 (myotubularin related protein 4)
- NF2 (NF2, moesin-ezrin-radixin like (MERLIN) tumor suppressor)
- PITPNM1 (phosphatidylinositol transfer protein membrane associated 1)
- REL (REL proto-oncogene, NF-kB subunit)
- SCN1B (sodium voltage-gated channel beta subunit 1)
- TMEM222 (transmembrane protein 222)
- TRIB1 (tribbles pseudokinase 1)

Targets supported by RNA-Seq (25):
IGSF3, EMP1, SIX2, TTC13, FOXQ1, SMAD6, MARCOL, IGSF10, SRGAP2B, DOK7, NPR1, ZDHHC16, BIRC5, TGFB1I1, TBXA2R, RTL8B, HTRA3, TACSTD2, SLC1A4, SLC48A1, AQP3, IFI44L, TACC1, TRIM29, CLCN5

Targets supported by RNA-Seq, qCLASH (3):
- CLDN1 (claudin 1)
- ALG3 (ALG3 alpha-1,3- mannosyltransferase)
- SLC7A11 (solute carrier family 7 member 11)

Targets supported by qCLASH (24):
- AC132217.2
- ALOXE3 (arachidonate epidermal lipoxygenase 3)
- BICC1 (BicC family RNA binding protein 1)
- CDC123 (cell division cycle 123)
- CKAP2 (cytoskeleton associated protein 2)
- CLCN7 (Cl-/H+ antiporter 7)
- CTDP1 (CTD phosphatase 1)
- ENSG00000267740
- GPR108 (G protein-coupled receptor 108)
- HNF1B (HNF1 homeobox B)
- LONRF2 (LON peptidase N-terminal domain and ring finger 2)
- MAEA (macrophage erythroblast attacher, E3 ubiquitin ligase)
- MT-ATP6 (mitochondrially encoded ATP synthase 6)
- MT-CO2 (mitochondrially encoded cytochrome c oxidase II)
- MT-ND2 (mitochondrially encoded NADH dehydrogenase 2)
- NPRL3 (NPR3 like, GATOR1 complex subunit)
- PPDPF (pancreatic progenitor cell differentiation and proliferation factor)
- PSMD4 (proteasome 26S subunit ubiquitin receptor, non-ATPase 4)
- SELENOS (selenoprotein S)
- TRUB1 (TruB pseudouridine synthase family member 1)
- TTC38 (tetratricopeptide repeat domain 38)
- UBTD1 (ubiquitin domain containing 1)
- UNC50 (unc-50 inner nuclear membrane RNA binding protein)
- YTHDF2 (YTH N6-methyladenosine RNA binding protein F2)

microRNA: hsa-miR-210-3p
